Organism: Homo sapiens
Source: Enrichr library CCLE Proteomics 2020
Set type: proteins with high abundance in a cell line or tissue by mass spectrometry
Resource: https://portals.broadinstitute.org/ccle

Genes (274):
DMAC1, TMC5, RUNDC1, EPSTI1, TNC, LAMTOR3, RAB11B, SRSF7, TTC19, TMEM205, TNFRSF6B, USP25, CFB, CP, HBG1, TIMM8A, SLC38A7, TSPAN6, TERF1, PIK3AP1, ZC3H10, USP18, ACSL4, SNX16, SDCBP,
ANKFY1, RASEF, ARSD, PML, SFI1, CHD8, OSBPL9, AFF3, PTPRH, RNF145, TC2N, KDM6A, CPM, PRRC2B, OAT, CTSC, SLC12A4, ABCC3, RANBP9, SLC38A9, TSPAN31, TRPC6, NSUN7, TESK2, RBM41,
SCNN1A, KRT72, AK4, HPGD, EPN2, SETDB1, RNF17, MUC5B, MERTK, ATF7IP, CERT1, IKBKE, TM6SF1, CCDC144A, GLB1L, GOLGA2, MET, TTC8, TMEM208, ACOT8, ZNF480, ACSM3, NMI, YIPF2, MRPS10,
PIP4P1, OSBPL11, EFCAB14, CSNK1G1, COX7A2, ACAD10, ZBTB17, SPRR1B, EIF2AK2, MRPS28, ACBD3, SERPINC1, CDKN2A, CFI, MTMR7, NPHP4, ETS1, SVIL, B3GALT5, PARP9, RPL36AL, FMC1, LAMTOR1, CTSO, STX18,
AP1B1, C11orf52, PAOX, ETS2, FBN3, P2RX4, MPRIP, MLC1, NAPSA, LANCL2, MARCKS, TRMT61B, LGALS3BP, TESK1, HELZ2, RDH10, CD47, DTX3L, ZNF91, ZBTB10, FA2H, ABCA12, RAB1B, CYB5A, STX17,
MPDU1, B4GALNT3, LRP5, SLC22A3, TSPAN5, RBCK1, PTGS2, MRPS2, ISG15, HMGCL, STEAP2, BTN3A3, PDZK1IP1, MLLT3, CDK4, DDX60, CHCHD2, TTC3, RAB33B, MRPS23, SEL1L3, GNS, PHLDA2, FRK, SLC41A2,
ASPH, FAM3C, TMLHE, OAS2, PIGL, PRODH, SP140L, DHRS3, CXCL5, POC1B-GALNT4, ATL2, UBE4B, CNTRL, XTBD1, AZGP1, TIMM8B, CDC50A, ADGRF1, COMMD3-BMI1, RUFY3, TIMM13, REEP6, MRPL43, FIGN, SUMF2,
SNRNP27, MBP, NIPSNAP2, DSTYK, HPSE, PSMB10, RAB2B, MAB21L4, DMKN, SP140, SOX1, ESCO1, FMO5, AJUBA, ZDHHC9, IFI35, ACADS, KCTD13, TMEM126B, PARS2, LRRC8B, STAU2, POC5, NSUN4, CBX7,
WDHD1, MX2, CLINT1, NUDT7, LCN2, N4BP1, IFI44, DOCK6, CLPX, OAS3, RSPRY1, SRCIN1, SREBF1, ARSL, DEF8, MUC16, CAST, ELOVL7, RNF167, OS9, ECSIT, HLA-F, TFDP2, TMEM70, TMC7,
MRPS24, DCAF5, ENPP4, MIER1, NDUFAF1, VCPIP1, RAB2A, CBX6, MX1, SLC67A1, ERO1A, ANGEL1, SAMD9, SP110, CACHD1, KCTD16, DAAM2, IL10RB, CPT2, DDX60L, COA7, GALNT8, IFI44L, CX3CL1, ARFGEF1,
NKX2-1, PLSCR1, SLFN14, ITGB6, SPAG17, DENND2A, EPS8, TMED5, COX6A1, ZNF274, B2M, LPCAT1, RBPJ, TRIM14, SCP2, ADAP2, PPTC7, NDN, PIP4K2C, PARP14, RBBP8NL, TMEM106C, LRATD2, DLL3

Gene set: HCC827 LUNG TenPx10
